AQP5 (Homo sapiens): relations recorded in curated interaction databases

AQP5 interacts with ATP1A2 (BioGRID) [PMID 33961781]; ATP6V0A1 (BioGRID) [PMID 33961781]; ATP6V0A2 (BioGRID) [PMID 33961781]; CREB3 (IntAct/BioGRID) [PMID 21516116, 31515488]; GLRX (IntAct/BioGRID) [PMID 21988832]; HNRNPK (IntAct/BioGRID) [PMID 25416956]; KRT31 (IntAct/BioGRID) [PMID 25416956]; KRT40 (IntAct/BioGRID) [PMID 25416956]; MDFI (IntAct/BioGRID/HPRD) [PMID 16189514, 19060904]; NOTCH2NLA (IntAct/BioGRID) [PMID 25416956]; WNT2 (IntAct/BioGRID) [PMID 21988832].